# renal phosphate ion absorption

Organism: Homo sapiens
Source: Gene Ontology annotations
Aspect: biological process
Evidence codes: IMP mutant phenotype

A renal system process in which phosphate ions are taken up from the collecting ducts and proximal and distal loops of the nephron. In non-mammalian species, absorption may occur in related structures.

Genes annotated directly (1):
- NHERF1 (NHERF family PDZ scaffold protein 1): involved in, IMP PMID:18784102

Identifier: GO:0097291
Synonyms: renal phosphate absorption
Parent terms: is a renal absorption
